GO term: nuclear export signal receptor activity
Species: Danio rerio
Database: Gene Ontology annotations
Description: Combining with a nuclear export signal (NES) on a cargo to be transported, to mediate transport of a the cargo through the nuclear pore, from the nuclear lumen to the cytoplasm. The cargo can be either a RNA or a protein.
Identifier: GO:0005049
Synonyms: NES receptor
Parent terms: is a nucleocytoplasmic carrier activity
Aspect: molecular function
Evidence codes: IBA biological aspect of ancestor; IEA electronic annotation

Genes annotated directly (6):
- xpo1a (exportin 1 (CRM1 homolog, yeast) a): enables, IEA; IBA
- xpo1b (exportin 1 (CRM1 homolog, yeast) b): enables, IEA
- xpo4 (exportin 4): enables, IEA; IBA
- xpo5 (exportin 5): enables, IEA
- xpo6 (exportin 6): enables, IEA
- xpo7 (exportin 7): enables, IEA; IBA

Genes annotated directly: enables, IBA (5):
- nup42 (nucleoporin 42)
- ipo13b (importin 13b)
- cse1l (chromosome segregation 1 like)
- ipo13a (importin 13a)
- si:dkey-24l11.2 (si:dkey-24l11.2)
